# lymphosarcoma

Organism: Homo sapiens
Source: Harmonizome dataset DISEASES Text-mining Gene-Disease Association Evidence Scores
Set type: disease
Association: gene-disease associations from automated text-mining of biomedical literature
Measurement: association by text-mining

Genes (134):
ASRGL1, CD8B2, AGAP2, GPR176, NR3C1, CRNN, DCTD, CD5, MMP10, CD79A, ACO1, BCL6, AMPD2, IL2, PIDD1, KNG1, RNASEH2A, BRAP, PAK2, CTSS, CSNK2B, MRO, RFXANK, AKAP17A, UCKL1,
LDHC, UCK1, NPRL3, GART, CD79B, GLO1, SHPK, SGTA, CD3G, CD4, UCK2, TCEA1, ERVW-1, ALB, CD7, HAL, POLB, SHMT2, LPO, SPRY2, CENPV, RNH1, CST3, SPN, GLIS2,
PATE1, RAET1E, ARG2, HSD17B10, TP53, LYZ, CALCOCO2, MYB, ACP3, CSTA, CCL1, PANX1, IL5, BOC, BLOC1S6, CTSD, PNP, GSR, LIG1, ITGAM, CTSB, TRIM37, ARHGEF12, BTNL2, SERPINA2,
RBP1, FOLR2, TRAC, HRAS, THY1, TGFA, LRBA, TNFRSF8, EBF1, IFNA2, GLS2, USF2, FPGS, IL10, ADA, LGALS1, SACS, PDSS1, IL12B, IL2RA, SHMT1, TRPC1, PTH, CD44, BTC,
BCR, SOCS2, CSN2, JAG2, TK1, NUCLEOLIN, CASK, MYC, ACKR5, FRZB, MGAT4C, FOLR1, ANO1, CD2, HSPA9, LIG4, LMNB1, CLEC3A, CLEC2B, CAT, NMU, TRIAP1, NR3C2, ABL1, MCM2,
PHYH, GGT1, SLC35B4, CD19, CLEC10A, EIF2S1, GYPE, MBL2, CD177
